Organism: Caenorhabditis elegans
Source: WormEnrichr library Anatomic Associations WormBase 2018
Set type: genes associated with an anatomical structure

Genes (44):
- aakg-4 (CBS domain-containing protein)
- acd-1 (DEgenerin Like)
- ant-1.4 (ADP/ATP translocase)
- bgnt-1.1 (I-beta-1,3-N-acetylglucosaminyltransferase)
- ced-7 (ABC transporter ced-7;ABC transporter domain-containing protein)
- clh-1 (CBS domain-containing protein)
- dab-1 (PID domain-containing protein)
- daf-6 (SSD domain-containing protein)
- dpy-31 (Zinc metalloproteinase dpy-31)
- exc-1 (IRG-type G domain-containing protein)
- exc-4 (Chloride intracellular channel exc-4)
- F11C7.2 (ShKT domain-containing protein)
- F16F9.3 (EF-hand domain-containing protein)
- F52E1.2 (C-type lectin domain-containing protein)
- fig-1 (C6 domain-containing protein;ShKT domain-containing protein)
- grl-28 (Ground-like domain-containing protein)
- hlh-29 (BHLH domain-containing protein)
- hmit-1.2 (Proton myo-inositol cotransporter hmit-1.2)
- hmit-1.3 (Proton myo-inositol cotransporter hmit-1.3)
- inx-12 (Innexin-12)
- inx-13 (Innexin)
- inx-5 (Innexin-5)
- K02E11.4 (DUF4150 domain-containing protein;TransThyretin-Related family domain;uncharacterized protein)
- kcc-3 (Amino acid permease;Potassium/chloride cotransporter 3)
- lit-1 (Serine/threonine kinase NLK)
- mocs-1 (Molybdenum cofactor sulfurase)
- nas-11 (Zinc metalloproteinase nas-11)
- nas-31 (Zinc metalloproteinase nas-31)
- nsy-7 (Transcription factor nsy-7)
- pps-1 (Sulfate adenylyltransferase)
- pros-1 (Homeobox protein prospero homolog 1)
- pst-1 (Adenosine 3'-phospho 5'-phosphosulfate transporter 1)
- R11D1.3 (DUF19 domain-containing protein)
- rig-3 (Neuronal immunoglobulin domain-containing protein rig-3)
- spig-11 (DUF19 domain-containing protein)
- spig-9 (Minor capsid protein)
- tba-9 (Tubulin alpha chain)
- tbb-4 (Tubulin beta-4 chain)
- toh-1 (Zinc metalloproteinase nas-26)
- trxr-1 (Thioredoxin reductase 1;thioredoxin-disulfide reductase)
- unc-71 (Disintegrin and metalloproteinase domain-containing protein unc-71)
- unc-73 (CRAL-TRIO domain-containing protein;DH domain-containing protein;Rho guanine nucleotide exchange factor 26;Triple functional domain protein)
- vap-1 (SCP domain-containing protein)
- ztf-16 (Zinc finger protein ztf-16)

Gene set: amphid sheath cell(WBbt:0006754)
